# type 2 vasoactive intestinal polypeptide receptor binding

Organism: Sus scrofa
Source: Gene Ontology annotations
Aspect: molecular function
Evidence codes: IEA electronic annotation; ISS sequence or structural similarity

Binding to a type 2 vasoactive intestinal polypeptide receptor.

Genes annotated directly (1):
- ADCYAP1 (adenylate cyclase activating polypeptide 1): enables, IEA; ISS

Identifier: GO:0031892
Synonyms: type 3 PACAP receptor binding
Parent terms: is a vasoactive intestinal polypeptide receptor binding
